Organism: Homo sapiens
Source: Enrichr library Jensen COMPARTMENTS
Set type: proteins located in a subcellular compartment
Resource: http://compartments.jensenlab.org/

Genes (161):
VKORC1, GFER, PLXNA1, TSPO, AQP4, CHCHD4, UBE2G2, ABCB10, CABP1, VASH1, PRKCSH, STIP1, DNAJB9, SLC28A1, DNAJB11, EXOC6, SEC62, EXOC5, YJU2B, NRM, CASP1, PDIA3, RPN2, P2RX2, SLC31A2,
DNAJC19, DERL1, TIMM23, CFTR, LARP6, IRAG2, SEC61B, DERL3, SYVN1, ATP23, ABCG4, SSH1, BCAP31, GRPEL1, SPI1, OMA1, SERP1, OS9, PEX14, CYP21A2, UBE2J1, ZDHHC6, LMOD1, SLC25A17, ASB14,
LTN1, TEX28P2, STT3A, STATH, SDSL, HMGB2, PEX13, MXI1, TEX28P1, SEC63, DDOST, TIMM22, SEC61A1, NLRC4, XPNPEP3, LOXL1, PEG10, MIPEP, TSPAN16, MTTP, CKAP4, TFCP2, BRD1, TOMM40, CLPB,
TOMM7, HSP90AA1, CALR, LHPP, SAMM50, FAF2, EDEM2, PEX12, CANX, SRP54, RPL23, SRPRA, DAD1, CD40LG, UGGT1, CHRDL1, OSTC, DNAJC1, TIMM17A, SNRNP200, DNAJB4, KPNA4, CLEC3B, SP100, HSPA4,
DECR1, XBP1, ATOX1, KPNA3, PEX10, YME1L1, TXN2, TRIM25, SPCS3, LHFPL5, FSD1, PAM16, HSPBP1, PEX5, EDNRB, SSR2, DNAJB1, TBL1XR1, ESX1, TIMM44, TIMM13, CD3E, NEMF, AMFR, HSPD1,
NTM, HSPA2, MARCHF6, NDUFA1, SLC16A8, RPN1, SYCN, SEL1L, TBX22, VDAC1, TIMM9, HRC, AACS, PRNP, HIF3A, PKN1, TRAM2, KRTCAP2, ERLEC1, ERF, CIPC, GZMK, DNAJC3, OXA1L, GET3,
HPSE, RPL23A, TOMM22, PEX7, HSF4, ZFAND2B, DERL2, ERO1A, AQP1, SUGCT, P4HB

Gene list: Translocon complex
